# cell proliferation involved in heart valve development (GO:2000793)

Organism: Rattus norvegicus
Source: miEAA, GO Annotations indirect mature

microRNAs (1):
- rno-miR-203a-3p
